# positive regulation of protein metabolic process

Organism: Homo sapiens
Source: Harmonizome dataset GO Biological Process Annotations 2025
Set type: biological process
Association: gene-biological process associations from curated gene annotations
Measurement: association by literature curation

Any process that activates or increases the frequency, rate or extent of the chemical reactions and pathways involving a protein. (Gene Ontology, GO_0051247)

Genes (203):
YTHDF1, ZNF268, GUF1, METTL3, ROCK2, PICALM, RNF41, DDB1, VPS11, NEDD4, AGER, UHRF1, NR1H2, SSB, BTRC, RPL26, PRICKLE1, ASB5, TNFAIP3, ASB11, KLF4, PLXNB2, ABCA2, EIF3D, AKT1,
CSF1, EZR, UPF3A, IDE, BARD1, METTL5, VGLL4, RDX, RPL5, MAPK7, PLK2, FADD, AGTR1, LARP4B, ABCB10, EIF3C, TRIM32, BAD, CIRBP, CDKN1B, RHBDD1, BCL3, FGFR4, TFR2, IST1,
RPS4X, CASP8, ERBB2, MSN, VCP, IL17F, ZCCHC4, CPAMD8, CREBRF, RAB1B, NKD1, INHBA, PAEP, MTOR, PRMT1, NSF, NPM1, CHRFAM7A, HSP90AA1, PYM1, KLF2, ELAVL1, EFNA1, TGFB1, IL17D,
EGLN2, TNFSF12, IL18, VPS28, CAPN3, AGO2, SNF8, MTPN, LYN, RPS27L, UBXN2A, FXR1, LARP1, CSDE1, CYFIP2, OAZ3, PRKN, THBS1, RBX1, POLDIP3, DCAF1, CSNK2A3, AXIN1, WNT7A, EIF4G3,
PLK1, ASPSCR1, ATG7, OAZ2, OGT, CARD9, GSK3A, TLR9, UPF3B, DDX3X, AURKAIP1, NIBAN1, PRR16, RAB1A, RBM3, VPS35, OTUD6B, FMR1, TIPARP, CPEB3, FAF1, RANBP9, TENT5B, CSNK2A2, RAB7A,
LDB2, CLU, CUL4A, AGXT, LARP4, RIGI, IL12B, HNRNPD, SLC6A9, ATG10, IL23A, WNT5A, GSK3B, STX5, C4BPB, SORL1, PLA2G10, APP, CLN6, FOXO1, PRKCSH, ASB9, MAP2K5, NAT10, EIF6,
EPHA4, EIF4A3, NSUN5, PCIF1, WFS1, PRKDC, DAB2IP, TBC1D10A, GPC3, HDAC2, CD86, IL6, SAMD4A, PPP2R3A, EIF4G1, FXR2, SEC22B, BAK1, CD28, USP8, STK39, APOE, PSEN1, AMER1, TNF,
PROC, BCL10, SLC25A37, STUB1, FBXW11, CD80, EEF2, METTL14, ASPH, EIF3E, IL23R, NDUFA13, C4BPA, PERP, EFNA3, IL1B, OAZ1, DAOA, LILRA2, DTL, NR1H3, DACT1, ISL1, RPS6KB1, ABCF1,
LARP1B, MAPK8, YTHDF3

Link: http://amigo.geneontology.org/amigo/term/GO:0051247
